microRNA set: PPP2CA
Species: Homo sapiens
Database: miEAA, NPInter precursor

microRNAs (2):
- hsa-mir-216b
- hsa-mir-6807
